Bacterial Beta-ketoacyl-ACP synthase III (Bact fabH)
Therapeutic Target Database, literature-reported target

Gene: Bact fabH
Synonyms: KAS III; FabH; EcFabH; Condensing enzyme FabH; Beta-ketoacyl-acyl carrier protein synthase III; Acetoacetyl-acyl carrier protein synthase; Acetoacetyl-ACP synthase; 3-oxoacyl-[acyl-carrier-protein] synthase III
Class: Acyltransferase
EC number: EC 2.3.1.180
Function: Catalyzes the condensation reaction of fatty acid synthesis by the addition to an acyl acceptor of two carbons from malonyl-ACP. Catalyzes the first condensation reaction which initiates fatty acid synthesis and may therefore play a role in governing the total rate of fatty acid production. Possesses both acetoacetyl-ACP synthase and acetyl transacylase activities. Has some substrate specificity for acetyl-CoA. Its substrate specificity determines the biosynthesis of straight-chain of fatty acids instead of branched-chain.

Drugs by highest clinical status
Investigative: 2-(4-Bromo-3-phenoxy-benzoylamino)-benzoic acid (inhibitor); 2-(4-Fluoro-3-phenoxy-benzoylamino)-benzoic acid (inhibitor); 2-Hydroxy-6-(3-phenoxy-benzoylamino)-benzoic acid (inhibitor); 2-Tosylnaphthalene-1,4-diol (inhibitor); 2-(p-tolylthio)naphthalene-1,4-dione (inhibitor); 2-tosylnaphthalene (inhibitor); 2-(4-propylphenylsulfonyl)naphthalene-1,4-diol (inhibitor); 2-tosylanthracene-1,4-diol (inhibitor); 2-(4-chlorophenylsulfonyl)naphthalene-1,4-diol (inhibitor); 2-[3-(Pyridin-4-yloxy)-benzoylamino]-benzoic acid (inhibitor); 2-(naphthalen-2-ylsulfonyl)naphthalene-1,4-diol (inhibitor); 2-Fluoro-6-(3-phenoxy-benzoylamino)-benzoic acid (inhibitor); 2-(3-Phenoxy-benzoylamino)-benzoic acid (inhibitor); 2-(phenylsulfonyl)naphthalene-1,4-diol (inhibitor); 2-tosylbenzene-1,4-diol (inhibitor); 2-tosylnaphthalene-1,4-dione (inhibitor); 2-(methylsulfonyl)naphthalene-1,4-diol (inhibitor); Thiolactomycin (binder)
